Neural stem cell, Embryo
Mus musculus, CellMarker 2.0

Cell Ontology: CL:0000047
Papers: Prospective characterization of neural stem cells by flow cytometry analysis using a combination of surface markers. Journal of neuroscience research 2005 (PMID 15795928)
Tissue: Embryo
Condition: normal

Marker genes (3):
- Integrin beta-1: experiment (PMID 15795928)
- Notch 1: experiment (PMID 15795928)
- Syndecan-1: experiment (PMID 15795928)
